microRNA set: podosome
Species: Homo sapiens
Database: miEAA, miRPathDB GO Cellular component mature

microRNAs (5):
hsa-miR-126-3p hsa-miR-2110 hsa-miR-4747-5p hsa-miR-5196-5p hsa-miR-656-5p
